Organism: Canis lupus familiaris
Source: Gene Ontology annotations
Aspect: biological process
Evidence codes: IBA biological aspect of ancestor; IEA electronic annotation

Genes annotated directly (5):
- CRCP (CGRP receptor component): involved in, IEA; IBA
- GTF3C1 (general transcription factor IIIC subunit 1): involved in, IEA; IBA
- GTF3C2 (general transcription factor IIIC subunit 2): involved in, IBA; IEA
- GTF3C3 (general transcription factor IIIC subunit 3): involved in, IBA; IEA
- GTF3C5 (general transcription factor IIIC subunit 5): involved in, IEA; IBA

Genes annotated directly: involved in, IEA (14):
POLR2H, GTF3C6, POLR2E, POLR1C, POLR3C, POLR3H, POLR2L, POLR3E, POLR3F, POLR3B, SNAPC5, POLR3D, GTF3C4, POLR3A

Further genes annotated to more specific terms (1):
BDP1

GO term: transcription initiation at RNA polymerase III promoter
A transcription initiation process that takes place at a RNA polymerase III gene promoter. Transfer RNAs (tRNA) genes, as well as some other non-coding RNAs, are transcribed by RNA polymerase III.
Identifier: GO:0006384
Synonyms: transcription initiation from Pol III promoter; transcription initiation from RNA polymerase III promoter
Parent terms: is a DNA-templated transcription initiation; part of transcription by RNA polymerase III
Child terms with annotated genes: RNA polymerase III preinitiation complex assembly (1)
